Organism: Homo sapiens
Source: Harmonizome dataset Rummagene Transcription Factor Associations 2026
Set type: transcription factor
Association: gene-transcription factor associations from automated text-mining of biomedical literature
Measurement: association by text-mining

Genes (60):
AARS1, ABR, AKR1C3, ARL2BP, ATP5MC2, ATP5MC3, ATP6V1H, BCKDHA, BMI1, CAMK2D, CCDC50, CCNC, CD4, CD9, CEP170, CRIPT, CUL3, CYB5A, DPH3, DUSP7, ERG28, FBH1, FOXF1, FOXO3, FYN,
GPD1L, HAT1, HIF3A, HSPD1, IFI27L2, IL33R, ING2, IVNS1ABP, LRRN4, MED29, NEU1, OXA1L, PFDN5, PPP1CB, PRKDC, PSME1, RAB11B, RDH10, RNF139, RNF170, RTN4RL2, SF3A3, SLC13A2, SLC29A1, STX11,
TERF2IP, THBS1, TLE5, TMEM35B, UBA1, VPS41, VTI1B, WDR1, YTHDC1, ZYX

Set: PMC12486367-Supplementary_Data2.pdf-150-TP53_TP53
Study: PMC12486367
